GeneRIF Biological Term Annotations
Organism: Homo sapiens
Source: Harmonizome
Statements describing functions of genes distilled from biomedical publications

APP, CD5, FOXP3, IL7R (spms)
APP, DRD1, DRD5 (d1d5)
FOXI1, KCNJ10, SLC26A4 (syndromeenlarged)
SAMD9, SAMD9L (samd9l; sterile alpha motif domain containing 9-like.  (NCBI Entrez Gene Database, 219285))
CCL3, DKK1 (dickkopfrelated)
CYP1A1, GSTT1 (ddeddt)
CD209, CLEC4M, DCSTAMP, HDC, HIF1A (hdc; histidine decarboxylase. This gene encodes a member of the group II decarboxylase family and forms a homodimer that converts L-histidine to histamine in a pyridoxal phosphate dependent manner. Histamine regulates several physiologic processes, including neurotransmission, gastric acid secretion,inflamation, and smooth muscle tone.[provided by RefSeq, Aug 2010] (NCBI Entrez Gene Database, 3067))
CLEC12A, CLEC9A (clec12a)
EMSY, LRRC32 (c11orf30; chromosome 11 open reading frame 30.  (NCBI Entrez Gene Database, 56946))
LPCAT3, NR1H3 (lpcat3; lysophosphatidylcholine acyltransferase 3.  (NCBI Entrez Gene Database, 10162))
CXCL12, CXCR4 (cloacalperineal)
AQP4, HLA-DRB1 (antiaquaporin)
ABL1, IGF1, IGF1R, MATK (ctk)
BIRC5, DIABLO, PRP4K (taxanetreated)
AXIN1, HDAC1, HDAC2, NOL3 (xradiation)
STK11, TUSC2 (tusc2; tumor suppressor candidate 2. This gene is a highly conserved lung cancer candidate gene. No other information about this gene is currently available. [provided by RefSeq, Jul 2008] (NCBI Entrez Gene Database, 11334))
CREB1, OPTN, PRKACA, RAB11A, RAB25 (rab25; RAB25, member RAS oncogene family. RAB proteins, such as RAB25, are members of the RAS superfamily of small GTPases that are involved in membrane trafficking. Members of the RAB11 subfamily, including RAB25, control the return of internalized membrane-associated moieties to the cell surface (Caswell et al., 2007 [PubMed 17925226]).[supplied by OMIM, Aug 2009] (NCBI Entrez Gene Database, 57111))
CUL2, HIF1A, UBXN7 (ubxn7; UBX domain protein 7.  (NCBI Entrez Gene Database, 26043))
MIR584, PHACTR1, PHACTR4, PITX2, TGFB1, ZFHX3 (phactr1; phosphatase and actin regulator 1.  (NCBI Entrez Gene Database, 221692))
BCL2, HIF1A (hypericin; A carbopolycyclic compound that has formula C30H16O8. (Chemical Entities of Biological Interest Ontology, CHEBI_5835))
FSTL3, QPRT (pht)
BMP3, PRKG2, RASGEF1B (bmp3; bone morphogenetic protein 3. BMP3 belongs to the transforming growth factor-beta (TGFB) superfamily. Bone morphogenic protein, also known as osteogenin, induces bone formation. [provided by RefSeq, Jul 2008] (NCBI Entrez Gene Database, 651))
CDKN1A, E2F1, PSMD9, SRF (jhh6; cell line derived from liver (Cancer Cell Line Encyclopedia))
MEF2A, NDUFC2, RUNX1, THADA (ndufc2; NADH dehydrogenase (ubiquinone) 1, subcomplex unknown, 2, 14.5kDa.  (NCBI Entrez Gene Database, 4718))
FOXO1, HDAC3, XBP1 (xbp1u)
CCAR2, ZNF326 (dbird)
PHEX, STAB1, STAB2 (xlink)
ATXN3, PRKN, SNCA (prkn)
B4GALT7, PXYLP1 (xyl)
PRKCI, PRKCZ, RAB2A (apkciotalambdadependent)
